GO term: cation channel complex
Species: Gallus gallus
Database: Gene Ontology annotations
Description: An ion channel complex through which cations pass.
Identifier: GO:0034703
Parent terms: is a monoatomic ion channel complex
Child terms with annotated genes: intracellular cyclic nucleotide activated cation channel complex (6); calcium channel complex (52); potassium channel complex (70); sodium channel complex (27); proton-transporting ATP synthase complex (18); serotonin-activated cation-selective channel complex (1)
Aspect: cellular component
Evidence codes: IBA biological aspect of ancestor; IEA electronic annotation

Genes annotated directly (7):
- TRPC7 (transient receptor potential cation channel subfamily C member 7): part of, IBA
- TRPC6 (transient receptor potential cation channel subfamily C member 6): part of, IBA
- TRPC3 (transient receptor potential cation channel subfamily C member 3): part of, IBA
- PKD1 (polycystin 1, transient receptor potential channel interacting): part of, IEA
- PKD2L1 (polycystin 2 like 1, transient receptor potential cation channel): part of, IEA
- TRPC4 (transient receptor potential cation channel subfamily C member 4): part of, IBA; IEA
- TRPC5 (transient receptor potential cation channel subfamily C member 5): part of, IBA; IEA

Further genes annotated to more specific terms (162):
A0A8V0Y8D1, A0A8V0YMA3, A0A8V0YXB0, A0A8V0ZJZ3, A0A8V1A1B4, ABCB8, ABCC8, AKAP6, AKAP9, ANXA1, ANXA10, ANXA11, ANXA13, ANXA2, ANXA4, ANXA5, ANXA6, ANXA7, ANXA8L1, ATP5B, ATP5C1, ATP5D, ATP5E, ATP5F1AW, ATP5F1AZ,
ATP5G1, ATP5G2, ATP5G3, ATP5H, ATP5I, ATP5J, ATP5J2, ATP5L, ATP5O, ATP5PB, C1orf101, CACHD1, CACNA1A, CACNA1B, CACNA1C, CACNA1D, CACNA1E, CACNA1F, CACNA1G, CACNA1H, CACNA1I, CACNA1S, CACNA2D1, CACNA2D2, CACNA2D3,
CACNB1, CACNB2, CACNB4, CACNG1, CACNG2, CACNG4, CALM1, CNGA1, CNGA2, CNGA3, CNGA4, CNTNAP2, CTTN, DPP10, GRIK1, GRIK3, GRIK4, HCN1, HCN2, HCN3, HCN4, HSPA2, HTR3A, KCNA1, KCNA10,
KCNA2, KCNA3, KCNA4, KCNA6, KCNAB1, KCNAB2, KCNB1, KCNB2, KCNC1, KCNC2, KCNC4, KCND2, KCND3, KCNE1, KCNE2, KCNE3, KCNE4, KCNE5, KCNF1, KCNG1, KCNG2, KCNG3, KCNG4, KCNH1, KCNH2,
KCNH5, KCNIP2, KCNIP3, KCNIP4, KCNJ11, KCNJ2, KCNJ3, KCNJ5, KCNJ8, KCNK7, KCNMA1, KCNMB1, KCNMB2, KCNMB4, KCNQ1, KCNQ2, KCNQ3, KCNQ4, KCNQ5, KCNS1, KCNS2, KCNS3, KCNV1, KCNV2, LOC107050029,
LOC107050760, LOC107055327, LOC395944, LRRC26, LRRC52, LRRC55, MCU, MICU1, MICU2, MICU3, MT-ATP6, MTNAP1, NALCN, PDE4D, PTPA, RYR2, RYR3, SCN11A, SCN1A, SCN1B, SCN2A, SCN3A, SCN3B, SCN4A, SCN4B,
SCN5A, SCN8A, SCN9A, SCNN1A, SCNN1B, SCNN1D, SCNN1G, SESTD1, SLC5A3, SMDT1, TRPV6, UNC80
